Organism: Homo sapiens
Source: Harmonizome dataset DisGeNET Gene-Disease Associations
Set type: disease
Association: gene-disease associations curated from genetic association studies
Measurement: genetic association by data aggregation from genome-wide association and other genetic association studies

Genes (8):
- SST (somatostatin)
- MLANA (melan-A)
- S100A1 (S100 calcium binding protein A1)
- CHGA (chromogranin A)
- S100B (S100 calcium binding protein B)
- FOLH1 (folate hydrolase 1)
- SYP (synaptophysin)
- NCAM1 (neural cell adhesion molecule 1)

Gene list: Bladder Paraganglioma
Link: https://www.disgenet.org/browser/0/1/0/C1332562
